# mesenchyme

Organism: Homo sapiens
Source: Harmonizome dataset GeneRIF Biological Term Annotations
Set type: biological term
Association: gene-biological term associations from literature-supported statements describing functions of genes
Measurement: association by literature curation

The part of the embryonic mesoderm, consisting of loosely packed, unspecialized cells set in a gelatinous ground substance, from which connective tissue, bone, cartilage, and the circulatory and lymphatic systems develop. (BRENDA Tissue and Enzyme Source Ontology, BTO_0001393)

Genes (28):
- SNAI2 (snail family transcriptional repressor 2)
- GREM1 (gremlin 1, DAN family BMP antagonist)
- PML (PML nuclear body scaffold)
- TNC (tenascin C)
- CTNNB1 (catenin beta 1)
- SPRR2A (small proline rich protein 2A)
- FREM2 (FRAS1 related extracellular matrix 2)
- SHH (sonic hedgehog signaling molecule)
- FREM1 (FRAS1 related extracellular matrix 1)
- MUC1 (mucin 1, cell surface associated)
- WNT4 (Wnt family member 4)
- ITGA8 (integrin subunit alpha 8)
- NCAM1 (neural cell adhesion molecule 1)
- GRIP1 (glutamate receptor interacting protein 1)
- FRAS1 (Fraser extracellular matrix complex subunit 1)
- HBEGF (heparin binding EGF like growth factor)
- TGFB1 (transforming growth factor beta 1)
- TBX3 (T-box transcription factor 3)
- WNT5A (Wnt family member 5A)
- BMP4 (bone morphogenetic protein 4)
- ZEB1 (zinc finger E-box binding homeobox 1)
- TFAP2A (transcription factor AP-2 alpha)
- CCN2 (cellular communication network factor 2)
- NES (nestin)
- FGF7 (fibroblast growth factor 7)
- HIF1A (hypoxia inducible factor 1 subunit alpha)
- FGF10 (fibroblast growth factor 10)
- ITGB3 (integrin subunit beta 3)
